regulation of intracellular pH (GO:0051453)
Mus musculus, miEAA, GO Annotations indirect mature

microRNAs (33):
mmu-let-7b-5p, mmu-miR-124-3p, mmu-miR-129-5p, mmu-miR-138-5p, mmu-miR-153-3p, mmu-miR-15a-5p, mmu-miR-181a-5p, mmu-miR-1894-3p, mmu-miR-190a-5p, mmu-miR-1971, mmu-miR-1981-5p, mmu-miR-19b-3p, mmu-miR-24-3p, mmu-miR-26a-5p, mmu-miR-297a-5p, mmu-miR-301b-3p, mmu-miR-324-3p, mmu-miR-340-5p, mmu-miR-343, mmu-miR-3473c, mmu-miR-3475-3p, mmu-miR-466d-5p, mmu-miR-466i-5p, mmu-miR-466k, mmu-miR-466l-5p,
mmu-miR-5114, mmu-miR-5133, mmu-miR-541-5p, mmu-miR-694, mmu-miR-758-3p, mmu-miR-764-5p, mmu-miR-7b-5p, mmu-miR-9-5p
